Organism: Homo sapiens
Source: ChEA3 tissue library, hematopoietic
Content: genes co-expressed with the factor in samples of this tissue

Co-expressed genes (300):
ASS1P4 VTN HSFY4P EZH1 LILRB3 TYRL RP11-185J20.2 RP11-432M8.21 OR5D13 SIGLEC16 FAM8A3P TMEM114 RPL26P9 RP11-452K12.6 ASS1P11 CTD-2561J22.2 PIGO RAB24 TRIM54 ID2 VIPR1 CUL5 ARMH3 FAR1P1 OR8B7P
AP1S2 SPZ1 PPP2R5C YIPF4 RPL7AP25 RP1-300I2.2 ZDHHC7 RP11-113D6.3 MTND6P19 SGTB ANKFY1 FAM151B OTC STAT2 C1QTNF5 COX7BP2 PLXDC2 HDAC3 ADAP2 KIAA0319L CREB5 GDPD1 OPHN1 PPM1L CTC-507E2.2
RP11-293K19.1 CTD-2555K7.3 RP11-815I9.5 NBPF9 RP4-533D7.3 DMXL2 ZNF408 PIK3CB AC005077.8 RP11-360O19.5 SLC43A2 NCF1 ZNF726 GS1-124K5.8 AC013461.1 OR7D2 NEDD4 CFLAR LA16C-431H6.6 DOCK5 SERPINA2 ATP8B4 RP11-1112G13.3 AKAP9 PCNX1
RP11-18B16.1 DNPEP SLC12A9 WDR70 RP11-654F3.1 NOVA2 ODAD3 ECM1P2 FGFBP3 OR5M14P NFAT5 RP11-366M4.12 TNPO1P2 NCF2 VEZF1 RP11-167N24.3 SHOC1 KRTAP13-5P MTND3P6 OR6B2 PTPRC RP11-560G2.2 CTD-2526A2.5 RP4-789D17.4 EI24P3
RP11-80F22.8 GPRC6A DEFB112 RP11-1277H1.3 RP11-536C10.10 ENPP7P2 CH17-264B6.3 LHX4 CLRN2 RP11-690C23.4 PDHA2 FUT5 RP11-529A4.7 PATL1 RP11-790I12.6 UNC13C ADORA2A RP11-24P24.1 RP11-501M7.1 METTL25B DIO2 CFL1P2 OR52U1P BST1 RAF1
MUTYH L3MBTL1 SULT1C5P VN1R96P CYB5AP4 LMBR1L BNIP3P23 SAP18P1 BFSP2 CENPP RP6-22P16.1 PAPSS1 LRRK2 ZFYVE16 RPSAP41 KLHL20 SPG11 KCNV2 ASTN2 REL LASP1NB FMO4 FAM13B RP11-44F14.1 SRD5A1
RP11-638I2.10 SOD2 RP3-391O22.1 CTC-455F18.3 AP000769.1 RP1-128O3.5 ME2 ZC2HC1B RP11-123J14.1 RP11-206L10.2 CA5B TMPRSS4 NLRP12 SLC9A7P1 GALNT18 SLC51A BEST1 AC009474.2 TLR4 TMEM106A RP11-524L6.4 NBPF14 RP11-404K5.2 CTC-412M14.6 VNN3P
ALPK1 FGF9 RP11-272L13.4 DOCK8 ALDH3B1 IGLV5-52 ZNF574 TYK2 AVL9 CFL1P5 RP11-810F22.1 ABCD1P2 GLIPR1L2 CBX3P8 NFIB MORC4 DENND4A ABHD12B ATP2C1 MNDA RP5-1147A1.2 FLVCR1 IGHVIII-67-4 OR7K1P OR1C1
IL4R RPL36AP51 SNRPGP10 SSH2 FRY KLF2P2 CFHR3 OR4A2P EPM2AIP1 SIK3 DCAF13P2 PIWIL2 USP32P1 MEFV NCOA3 ANKRD44 FAM193A MAGI2 NDP STAM2 TRIM80P CDKL5 RP11-425D10.1 CLN5 FNDC3B
AC009963.6 CR1 RP11-441G8.1 SDCBP2P1 PCDHAC1 CREBBP STARD8 FAM157A URAHP IKZF4 NDE1 MED13L SLC68A2P RP11-14I2.2 MGAM RP11-848G14.5 TRIB1 FAM47E-STBD1 KCNJ5 RP11-170L3.7 NAALADL2 MT1P1 TLR8 KRT8P30 HTR6
RP11-79L9.2 FAM86HP DUSP1 RP11-944L7.6 RPL23AP53 EI24P4 ATP5MFP6 SNRPGP15 OPRPN PFN1P6 KRASP1 DIAPH2 TMEM45A PMS2P6 PAICSP3 TRMT10B RGPD6 RELB HMGB3P18 C12orf76 ABCC9 TREML4 ZG16 TREM1 AC000081.2
GABRB1 CCDC175 Z95704.3 LIPG OR51H1 SNRPGP4 RPSAP46 UBE2Q2P11 USP30 SLC12A8 RP1-283E3.4 GRSF1 HERC2P10 BLOC1S6 CCNL1 KCNE1 CTD-2060C23.1 OFD1P1Y PIK3AP1 F5 MTRNR2L6 AWAT2 CCDC144BP TPTE2P3 GIMAP5

Transcription factor: TET2 (tet methylcytosine dioxygenase 2)
